negative regulation of amyloid-beta clearance
Macaca mulatta, Gene Ontology annotations

Any process that stops, prevents or reduces the frequency, rate or extent of amyloid-beta clearance.

Identifier: GO:1900222
Synonyms: down regulation of beta-amyloid clearance; down-regulation of beta-amyloid clearance; downregulation of beta-amyloid clearance; negative regulation of beta-amyloid clearance
Parent terms: is a negative regulation of multicellular organismal process; is a regulation of amyloid-beta clearance
Regulates: negatively regulates amyloid-beta clearance
Aspect: biological process
Evidence codes: IEA electronic annotation

Genes annotated directly: involved in, IEA (5):
- HMGCR (3-hydroxy-3-methylglutaryl-CoA reductase)
- IFNGR1 (interferon gamma receptor 1)
- LRPAP1 (LDL receptor related protein associated protein 1)
- SREBF2 (sterol regulatory element binding transcription factor 2)
- TNF (tumor necrosis factor)
